Organism: Mus musculus
Source: DoRothEA, low-confidence levels D and E
Confidence scale: A (highest, curated) to E (lowest, predicted from motifs or co-expression)

Confidence E, positive mode of regulation (828):
Tnks, Osbpl6, Mrtfb, Caprin2, Arhgef25, Dcx, Gemin6, 4933402N03Rik, Chrm5, Or4b12, Dad1, Galnt4, Luc7l2, Galnt14, Sorbs1, Wrn, Kcnip4, Mctp2, Rag1, Cntn4, Mrgpra4, Mmp8, Cip2a, Pkd2, Or4a47,
Brwd1, Or52i2, Spag6l, Tlr1, Lpp, Tubd1, Mrpl17, Lsm6, Sh3glb1, Spata31g1, Epas1, Tob1, Or6n1, Rps6kl1, Mrgprb4, Phospho2, Jazf1, Kif21a, Itgam, Klrh1, Zc3h7b, Ephb6, Wdtc1, Or4c109, Tph2,
Rdh13, Ms4a3, Bcl2l13, Lrrc37a, Ttc5, Asic1, Tmem17, Eri3, Scand1, Akap4, Adam21, Kctd3, Or8h7, Brap, Carnmt1, Or4c15b, Clic5, Pak6, Sema4d, Or8h9, Mepe, Erbin, Or4c124, Oxsm, Ghrhr,
Samd11, Il13ra2, Cep135, Hmgcs1, Cdc25c, Hemgn, Trpc3, Rbp3, Zfp69, Lgr6, Rnf6, Katnbl1, Nub1, Lingo2, Mpp2, Eml1, Vwf, Rnf125, Svep1, Odam, Hoxb5, Atf7ip2, Mesd, Slc25a5, Tm2d3,
Prmt5, Acsl1, Elavl2, Psmd10, Gipc2, 1700012B09Rik, Osbp2, Bcar3, Or6c76, Atp6ap2, Rwdd2a, Zdhhc14, Or4c112, D7Ertd443e, Or4c108, Or4c111, Spata16, Slc5a12, Mrgprb2, Dkk4, Khdc1a, Pkia, 4931414P19Rik, Or4c122, Acss2,
Lsm5, Ccdc186, Lgals3, Epb41l5, Clec2m, Cask, Syngr1, Supt20, Fam98c, Bmx, Msi2, Or4c15, Slc26a10, 1700016H13Rik, Itk, Depdc1a, Khdc1b, Etnk1, Sap30bp, Rbm39, Tbc1d7, Slco1b2, Has1, Atp5f1e, Rgs12,
Pik3c2a, Postn, Defb35, 4921504E06Rik, Tfec, Acsm4, Ubac2, Vps41, Chd2, Adh1, St13, Frem1, Itga11, Gpr68, Prkn, Or52d1, Rabggta, Adgrb3, Ccdc172, Dmd, Smarce1, Tyrp1, Clcnkb, Cep126, Chd1,
Glyatl3, Pld5, Mmp12, Tas2r120, Ik, Slc17a2, Or51v14, Or4c120, Ets2, Rps19, Nos1ap, Vars2, Or2t43, Tle4, Uxs1, Laptm4a, Fkbp9, Lpar5, Frmd4a, Dock9, Fam47e, Sh3rf1, Ablim1, Mei1, Rpp14,
Ptpn20, Zfpm2, Sec13, Limch1, Tax1bp1, Serpinb9e, Etl4, Irak2, Exoc4, Nemf, Agr2, Krt6a, Or10q1b, Rnf19a, Fcgrt, Sprr3, Add1, Dicer1, Dst, Lrp10, Bnc2, Canx, Krt72, Slain2, Or4b1b,
Cmc1, Sema6a, Lrit2, Lima1, Tmem94, Rbl2, Plxna4, Chd7, Abca4, Polr3k, Ldb2, Was, Ckap5, Sult1b1, Ngly1, Gimap3, Sla, Ghr, Abraxas1, Gabbr1, Lrrc19, Sh3bp5, Fiz1, Klhl12, Tpsg1,
Tnfsf13, Gpatch8, Tusc3, Foxn3, Brd8, Cryzl1, Osbpl8, Usp40, Rad52, Tomm7, Or13a1, Clasp1, Xxylt1, Otop3, Dcn, Gpr33, Ins1, Cdk8, Ptpn12, Rbm20, Usp54, Galnt1, Slc16a12, Tpst2, Mmp7,
Bst1, U2af1, Map3k7, Msmb, Khdc1c, Eny2, Or8h8, Pdrg1, Smad4, Slc13a3, Serpinb9b, Eqtn, Grm4, Bex6, Mrgprx2, Usp34, Iho1, Or4c10, Nipbl, Syne2, Mtif3, Tbl1xr1, Dtx2, Col19a1, Erg,
Tbx18, Fabp2, Palld, Zyg11b, Nadk2, Tm4sf20, Ehf, Agtpbp1, Cdkl1, Gng10, Cd300a, Trim24, Rfxank, Sgcd, Cep152, Serpinb9g, Klrk1, Prtg, Nfib, Ddost, Irak4, Gemin2, Myo6, C1s2, Six1,
Cldn14, Ocln, Vwa2, Mbtd1, Elavl1, Clec2e, Dnmbp, Fam32a, Csnk1g1, Btbd8, Larp4, Usp6nl, Gpr176, Zfp652, Txndc9, Usp48, Mrpl48, Tecta, Stpg1, Brd2, Zfp365, Uty, Ewsr1, Zfx, C1s1,
Mmp3, Adamts9, Eif3a, Tcta, Serpinb9d, Pcdha7, Slc48a1, Mon1b, Pdc, Tas2r136, Add3, Ccr9, Or4c121, Piezo2, Tbck, Edar, Dtna, Or2t49, Agr3, Klre1, Adcy7, Nt5c1b, Map4k4, Or4c110, Fhl2,
Alg5, Il20rb, Ap1g1, Abcg1, Zc4h2, Ercc5, Actg2, Phox2b, Csnk2a2, Rapgef2, Rfx3, Scgb2a2, Slc22a14, Or4c107, Or5l14, Gdf5, Prpf40a, Macrod1, Mbd5, Scaper, Or2t47, Actr2, Txnrd1, Parg, Gart,
Txnl1, Ccdc191, Tbr1, Marchf1, Cep78, Pjvk, Tgif2, Ccbe1, Galnt15, Serpinb9, Grip1, Atad2b, Fam135a, Hace1, Frmd6, Ergic2, Dgkh, Mrgpra6, Pum1, Prdx1, Mylk3, Lrrn3, Nr2f2, Pappa2, Cstf2t,
Or8u8, Syt16, Setd5, Diaph3, Clec2d, Rchy1, Gsto2, Mss51, Iqgap2, Pcdhga8, Gabrr3, Thoc1, Tab1, Or4b13, Rbmxl2, Bivm, Papolg, Satb2, Or4c118, Or4l15, Mro, Smc2, Tmprss15, Patj, Mrgpra2b,
Slc25a51, Taok1, Ubn1, Ppp6r3, Plekha2, Snx2, Qtman, Hs3st5, Rsrc2, Chrna10, Mmp9, Rbfox2, Psd4, Dlgap5, Or2t29, Or10q1, Trappc3l, Dennd2d, Fam111a, Onecut2, Or10q12, Utp4, St18, Mtfmt, Nostrin,
Atp13a3, Slc25a36, Vgll4, Exoc6, Dhrs7c, Arhgef10l, Ccdc125, Hsd17b6, 1500009L16Rik, Mapk10, Gpbp1, Ms4a1, Serpinb9h, Pcdha8, Fas, Cfi, Elapor1, Nek10, Bbs1, Tnrc6b, Reep5, Zc3h12c, Dmac2, Rassf7, Or52l1,
Ankrd13a, Bloc1s6, Rnft1, Mypn, Ins2, Nrcam, Uba3, Zfr2, Or6c76b, Lmcd1, Or4c117, Thoc2, Zfp385b, Tnc, Krt4, Klri2, Crls1, Crocc, Tcf4, Eid3, Dzip3, Mterf2, Tmem41b, Pm20d2, Slc9c1,
Rgs22, Tlr8, Sel1l3, Gimap5, Or6c65, Dct, Gimap1, Rnf185, Mrgpra2a, Npepps, Spry2, Atg5, Nfe2l2, Septin7, Nrbp1, Adgrv1, Ehbp1, Or4b1d, Sppl2c, Dhcr24, Otogl, Zfp78, Mrgprb5, Klhl23, Dnhd1,
Ttc39c, Nipsnap3b, Trim6, Rbm17, Or4l1, Pcdhb16, Sulf1, Prr5l, Or2t46, Fcho2, Fam149a, Nlgn2, Cav1, Morf4l2, Snx12, Brd8dc, Fermt1, Gjb6, Crb1, Or8h10, Col5a2, Cpeb1, Col28a1, Psd3, Etfrf1,
BC055324, Asb14, Atp11b, Setdb2, Uri1, Trio, B9d1, Gimd1, Pik3r1, Mog, Cinp, Zfp462, Ssx2ip, Fryl, Rab27b, Adgrl2, Wdr35, Awat2, Itprid2, Slc30a5, Usp31, Robo2, Srsf5, Gnrh1, Fam216a,
Map2k7, Clec2h, Zbtb40, Prdx3, Pebp4, Jakmip2, Hoxd8, Zmat1, Slc17a4, Mrgprx1, Vps54, Bclaf1, Mmp10, Nf1, Or4b1c, Bach1, Cdkal1, Arih2, Rbm41, Adh7, Alpk2, Wdhd1, Dpyd, Nwd1, Map3k5,
Wnt7a, Suox, Sh2d4b, Med23, Dsg3, Slc1a3, Eif4enif1, C330018D20Rik, Edem2, Tex11, Btbd7, Mios, Ogdhl, Stard13, Gpr65, Scn2a, Bex4, Zfp335, Cog5, Atl1, 4921524J17Rik, Or4c119, Hrh1, Osgepl1, Rad17,
Golm1, Pfkm, Stmn2, Npat, Zbtb7c, Tbc1d2b, Mrgprb8, Abca5, Mxd1, Anapc5, Trnt1, Lrit3, Bok, Or4c116, Cenpc1, Klri1, Pcmtd1, Dcbld1, Sit1, Cerkl, Kcnab1, Btbd18, Rangrf, Abi3bp, Tas2r130,
Cdh10, Alms1, Poc1b, Rogdi, Or2a5, Dpp10, Lcp1, Mlec, Myo5b, Prx, Srcin1, P2ry13, Tmem71, Tex38, Zfp770, Rcc2, Rab36, Mapre2, Plk4, Btaf1, Lhx8, Mrgpra1, Aldob, Krt6b, Mrgpra3,
Cers6, Top2a, Bbx, Clec2g, Slc9a4, Ncoa3, Pgbd1, Guf1, Fanci, Emsy, Klb, Serpinb9c, Igsf10, Hnf1b, Arhgap10, Atp1a1, Sparc, Adarb2, Adgrg5, Cbln1, Sult6b1, Rai14, Emx2, Sult1e1, Slc6a19,
Rc3h2, Dclre1a, Kdm3b, Meis2, Frmd3, Gpatch2, Rapgef4, Gabrr1, Pmepa1, Or4c113, Efcab11, Defb12, Peli1, Akain1, Dennd5b, Mbnl2, Tbc1d23, Ubl3, Calml3, Dock7, Mrgprb1, Heatr5a, Eif4h, Ube2d3, Slc15a5,
Mrgpra9, Galk2, Cdan1, Tacr2, Ddx11, Foxj3, Spink8, Or51v8, Or4b1, Il19, Fh1, Serpinb9f, Or5l13, Msrb3, Acot12, Or4c114, Ktn1, Tmem254, Vps39, Clcnka, Uvrag, Prkag1, Sntg1, Sema6d, Cep295,
Ntng1, Cst7, Fbxw10, Mtss1, Hycc1, Bnip1, Cdh12, Ccdc62, Tbrg4, Or4c115, Ndufaf4, Clec2i, Phactr3, Or2t48, Arhgap28, Entrep2, Sun1, Kif6, Fbxw7, Matcap2, Alb, Ubr3, Parp8, Fn1, Tpbg,
Fbxo47, Fndc7, Tmem263, Rapgef3, Fbxo9, Bcas2, Mgat4a, Lypd4, Hif1a, Usp9y, Amfr, Mrgprb3, Cdk15, Zfp474, Grm7, Il23r, Tln2, Glipr1, Tmem165, Sorbs2, Zng1, Nol4, Sox5, Nkx6-3, Uhrf2,
Pkp4, Rbbp8, Adgrg2

Transcription factor: Nkx6-1 (NK6 homeobox 1)
